# Idiopathic diffuse interstitial fibrosis

Organism: Homo sapiens
Source: Enrichr library Rare Diseases GeneRIF Gene Lists
Set type: genes associated with a disease
Resource: https://www.ncbi.nlm.nih.gov/gene/about-generif

Genes (20):
- CXCL10 (C-X-C motif chemokine ligand 10)
- CRP (C-reactive protein)
- TFF3 (trefoil factor 3)
- CXCL9 (C-X-C motif chemokine ligand 9)
- SFTPA1 (surfactant protein A1)
- TNC (tenascin C)
- SFTPD (surfactant protein D)
- HLA-A (major histocompatibility complex, class I, A)
- HADHAP1 (HADHA pseudogene 1)
- ABCA3 (ATP binding cassette subfamily A member 3)
- SFTPC (surfactant protein C)
- IL38 (interleukin 38)
- HLA-B (major histocompatibility complex, class I, B)
- NTF3 (neurotrophin 3)
- CTSK (cathepsin K)
- MUC1 (mucin 1, cell surface associated)
- MSMB (microseminoprotein beta)
- SCGB1A1 (secretoglobin family 1A member 1)
- BDNF (brain derived neurotrophic factor)
- CCL18 (C-C motif chemokine ligand 18)
